Organism: Homo sapiens
Source: ChEA3 tissue library, innate immunity
Content: genes co-expressed with the factor in samples of this tissue

Co-expressed genes (299):
PRR12, SRCAP, SETD1A, ATXN2L, KMT2B, ERF, RP11-274B21.2, KMT2D, BRD4, MGRN1, RP11-206L10.2, MED12, RNF44, POM121, SETD1B, SPEN, PHF12, CNOT3, PRRC2A, MBD6, OLIG2, EP400, HCFC1, FAM193A, LENG8,
FBRS, RP11-291L22.9, POM121C, CICP16, FAM157A, MAP2K7, PVRIG2P, PPAN-P2RY11, RP11-384K6.6, KCTD13, MPZ, MTATP6P1, CREBBP, ARID1A, ZBTB7A, SAMD4B, AL589743.1, TRIB1, NBEAL1, AC009065.1, ZNF384, RTN4RL2, MEF2D, WIZ, SRRM2,
U2AF2, AHDC1, GSK3A, RAVER1, PTPN23, FBRSL1, RP11-299H22.3, FBXL19, ZMIZ2, ARAP3, BICRA, EP300, RP11-259G18.2, MBD1, GATAD2A, MNT, RP11-1007J8.1, BAG6, MZF1, GTF2IP12, PBX2, FAM193B, PRR14, GTF2IP20, UBALD1,
HNRNPUL1, TGFB1, RFX1, SF3A1, OR7E94P, KLF3P1, CICP14, MTND2P28, FOXP4, MT-ND4, KDM5C, CMTM1, SPDYE5, SEMA3F, ATG2A, NPIPB5, TBC1D10B, AL365181.1, STRN4, SF1, ZNF213, DCAF8L2, FBXO46, SBF1, TNRC18,
SUMO2P17, CHERP, HNRNPA1P68, MT-ND2, NCOR2, NFIC, SYVN1, RP11-96J15.1, RAD23A, HIVEP3, RPL28, ABC13-47488600E17.1, ADGRB1, MT-ND1, ZBTB7B, RP11-792A8.1, CBARP, CRTC2, SF3A2, FBXL13, ADGB, TTLL3, RP11-274B21.4, DVL3, SEC16A,
SNAPC4, DUXAP9, DDX39B, ISL2, ATXN2, CCNK, ZNF865, ZNF609, TRERF1, FGFRL1, ATN1, TRIM33, POLR2J3, SYF2P2, SAMD10, GTF2IP13, SF3B4, REXO1, GATAD2B, SUPT6H, GIGYF1, DAZAP1, CRAMP1, CSNK1D, BRPF1,
SPDYE16, AC006116.20, CPSF7, PI4KAP2, RBM33, MAPK8IP3, CCDC88C, SH3BP2, SPDYE6, LOXHD1, RP3-521E19.3, TAF4, RAB40C, GPATCH8, MT-CO2, SIN3B, MT-ND5, CTD-2135J3.4, SLC12A6, PHF8, CIZ1, QRICH1, DOT1L, IRF5P1, NUMBL,
ADM2, WDTC1, MEN1, INO80B, USP36, FOSL1P1, GP6, NTNG2, CFAP58, TRIM8, SRRM1, AC141586.5, BRD2, RP11-299H22.4, PITPNM1, RP11-958N24.1, GTPBP2, RP11-395L14.13, ACTN4, PTP4A3, RUSF1, LRCH4, SH2B1, PROSER3, CSNK1G2,
ZMIZ1, CTB-75G16.1, NPIPB3, LA16C-431H6.6, KDM6B, AC021876.4, PTX4, CTC-471F3.5, RNF214, TAF6, ARHGEF1, C22orf42, PPP1R9B, KRTAP4-16, DDA1, RP11-259G18.3, PRAME, GS1-184P14.2, SSBP3, CTD-2369P2.12, HNRNPA1P49, PMS2P3, BCL9L, MLLT6, PRSS53,
PLEKHM1P1, BCORL1, KHSRP, NACC1, KDM2A, UNK, WASH7P, TCF7L2, GBF1, SLC9A1, HDAC7, ATP2A3, FAM229A, SMIM43, UBAP2L, SFSWAP, MAZ, MCTP2, NTSR1, RP11-392A14.9, MIDN, DOCK5, CAPN15, SRRM5, SP2,
CAMTA2, ZNF740, PKD1P1, GIT1, S1PR3, AC005077.14, AC097721.1, SLC35E1, JARID2, SREBF2, PKD1P6, HMGA1, RCOR1, PRDM10, ZBED4, LLNLR-304A6.2, TMC8, SCRIB, TET3, FIZ1, EGR1, MT-ATP6, CDH24, MTND6P4, CASS4,
EGR2, TAF10, AGAP6, BRD1, ZNF628, NPIPB11, ADGRG3, PPRC1, FCF1P7, TMEM158, CNTNAP4, ZYX, BAZ2A, RAB11B, OTUD5, TSHZ1, TRIM66, JSRP1, RAI1, IGF2BP1, ZNF142, STK35, AP3D1, FRG2FP

Transcription factor: CIC (capicua transcriptional repressor)
